Organism: Caenorhabditis elegans
Source: Alliance of Genome Resources disease annotations
Evidence codes: IEA electronic annotation

Associated genes (1):
- fln-1 (Calponin-homology (CH) domain-containing protein;FiLamiN (actin binding protein) homolog): implicated via orthology, IEA based on FLNA (Hsa)

Disease: Melnick-Needles syndrome
An otopalatodigital syndrome spectrum disorder characterized by short stature, facial dysmorphism, osseous abnormalities involving the majority of the axial and appendicular skeleton resulting in impaired speech and masticatory problems that has material basis in heterozygous or hemizygous mutation in the FLNA gene on chromosome Xq28.
Identifier: DOID:0111788
Synonyms: Melnick Needles Osteodysplasty; MNS; Osteodysplasty of Melnick and Needles
Parent terms: is a X-linked monogenic disease; is a otopalatodigital syndrome spectrum disorder
